GO term: cellular hypotonic response
Species: Gallus gallus
Database: Gene Ontology annotations
Description: Any process that results in a change in state or activity of a cell (in terms of movement, secretion, enzyme production, gene expression, etc.) as a result of detection of, or exposure to, a hypotonic environment, i.e. an environment with a lower concentration of solutes than the organism or cell.
Identifier: GO:0071476
Synonyms: cellular hypo-osmotic response
Parent terms: is a hypotonic response; is a cellular response to osmotic stress
Child terms with annotated genes: cellular hypotonic salinity response (1)
Aspect: biological process
Evidence codes: IEA electronic annotation

Genes annotated directly: involved in, IEA (4):
MYLK, TRPV4, AQP5, SLC4A11
